GO term: positive regulation of killing of cells of another organism
Species: Mus musculus
Database: Gene Ontology annotations
Description: Any process that activates or increases the frequency, rate or extent of the killing by an organism of cells in another organism.
Identifier: GO:0051712
Synonyms: positive regulation of killing of cells of other organism; up regulation of killing of cells of another organism; up-regulation of killing of cells of another organism; upregulation of killing of cells of another organism
Parent terms: is a positive regulation of cell killing; is a positive regulation of programmed cell death; is a regulation of killing of cells of another organism
Regulates: positively regulates killing of cells of another organism
Child terms with annotated genes: positive regulation of neutrophil mediated killing of symbiont cell (3)
Aspect: biological process
Evidence codes: ISO sequence orthology

Genes annotated directly (1):
- Prf1 (perforin 1 (pore forming protein)): involved in, ISO

Further genes annotated to more specific terms (3):
Arg1, F2rl1, Pomc
